ATM Signaling Pathway
Homo sapiens, miEAA, miRPathDB WikiPathways mature

microRNAs (93):
hsa-miR-5696 hsa-miR-185-5p hsa-miR-16-2-3p hsa-miR-15a-5p hsa-miR-376c-3p hsa-miR-424-5p hsa-miR-497-5p hsa-miR-96-5p hsa-miR-16-5p hsa-miR-208b-3p hsa-miR-99b-3p hsa-miR-4524b-5p hsa-miR-1537-5p hsa-miR-4644 hsa-miR-3617-5p hsa-miR-4999-5p hsa-miR-499a-5p hsa-miR-1322 hsa-miR-519e-3p hsa-miR-6787-5p hsa-miR-605-5p hsa-miR-4524a-5p hsa-miR-1278 hsa-miR-5572 hsa-miR-10b-5p
hsa-miR-212-3p hsa-miR-542-3p hsa-miR-21-5p hsa-miR-770-5p hsa-miR-641 hsa-miR-144-5p hsa-miR-3145-5p hsa-miR-4781-5p hsa-miR-203a-3p hsa-miR-572 hsa-miR-4750-3p hsa-miR-505-3p hsa-miR-92a-1-5p hsa-miR-4306 hsa-miR-4747-3p hsa-miR-638 hsa-miR-6802-5p hsa-miR-92a-3p hsa-miR-3659 hsa-miR-4801 hsa-miR-6874-5p hsa-miR-141-3p hsa-miR-4531 hsa-miR-381-3p hsa-miR-15b-5p
hsa-miR-663a hsa-miR-195-5p hsa-miR-300 hsa-miR-6074 hsa-miR-125a-5p hsa-miR-513b-3p hsa-miR-182-5p hsa-miR-361-5p hsa-miR-4718 hsa-miR-6838-5p hsa-miR-6500-5p hsa-miR-4731-3p hsa-miR-4697-3p hsa-miR-410-3p hsa-miR-887-3p hsa-miR-28-5p hsa-miR-708-5p hsa-miR-29a-3p hsa-miR-99a-3p hsa-miR-24-3p hsa-miR-26a-5p hsa-miR-33b-3p hsa-miR-200b-3p hsa-miR-4682 hsa-miR-488-5p
hsa-miR-215-5p hsa-miR-223-3p hsa-miR-200c-3p hsa-miR-4712-5p hsa-miR-515-3p hsa-miR-103a-3p hsa-miR-4633-3p hsa-miR-202-3p hsa-miR-7975 hsa-miR-106a-5p hsa-miR-4724-5p hsa-miR-34a-5p hsa-miR-3162-5p hsa-miR-433-3p hsa-miR-503-5p hsa-miR-1908-5p hsa-miR-205-5p hsa-miR-208a-3p
